Organism: Homo sapiens
Source: Enrichr library Rare Diseases AutoRIF ARCHS4 Predictions
Set type: genes associated with a disease
Resource: https://amp.pharm.mssm.edu/geneshot/

Genes (200):
ABRA, AC013461.1, ACO2, ACTA1, ACTN2, ACTN3, ADPRHL1, ADSS1, AGL, ALDH4A1, ALPK3, AMPD1, ANKRD2, ANKRD23, APOBEC2, ART1, ART3, ASB10, ASB11, ASB15, ASB2, ATP2A1, ATP2A2, C10orf71, CA3,
CACNA1S, CACNG1, CAND2, CASQ1, CASQ2, CAVIN4, CH17-472G23.4, CKM, CKMT2, CLCN1, CLIC5, CLUH, CMBL, CMYA5, COQ8A, CORO6, COX6A2, CRAT, CSRP3, CYP2J2, DCAF6, DES, DHRS7C, DUSP13B, DUSP29,
ENO3, ESRRA, FABP3, FBP2, FBXO40, FHL1, FHL3, FITM1, FXYD1, FYCO1, GAMT, GOT1, GPD1L, GPT, GYS1, HADHB, HHATL, HJV, HRC, HSPB6, HSPB7, HSPB8, JPH1, JPH2, KBTBD12,
KCNJ12, KIF1C, KLHL31, KLHL38, KLHL40, KLHL41, LDB3, LDHD, LMOD2, LRRC14B, LRRC2, LRRC20, LRRC39, MACROD1, MAOB, MB, MFN2, MSS51, MYADML2, MYBPC1, MYBPC2, MYF6, MYH1, MYH2, MYH7,
MYL1, MYL3, MYLK2, MYO18A, MYO18B, MYOM1, MYOM2, MYOM3, MYOT, MYOZ1, MYOZ2, MYOZ3, MYPN, NEB, NFE2L1, NRAP, NT5C1A, OBSCN, OGDH, PACSIN3, PDE4DIP, PDLIM3, PEBP4, PERM1, PFKFB1,
PFKM, PGAM2, PGM1, PHKA1, PHYH, PLN, PLPP7, PPDPFL, PPP1R3A, PPP1R3C, PRKAG3, PROB1, PTP4A3, PYGM, RAD23A, RBM24, RP11-766F14.2, RP5-966M1.6, RPL3L, RPL7P3, RYR1, S100A1, SCN4A, SDHA, SEMA6C,
SGCA, SGCG, SH3BGR, SHISA4, SLC25A4, SLN, SMCO1, SMPX, SMTNL1, SMTNL2, SMYD1, SNTA1, SPEG, SRL, SRPK3, STAC3, STBD1, STYXL2, SVIL, SYNM, SYNPO, SYNPO2L, SYPL2, TACC2, TCAP,
TCEA3, TMEM38A, TMEM52, TMOD4, TNNC1, TNNC2, TNNI2, TNNT1, TNNT3, TPM2, TRDN, TRIM54, TRIM63, TTN, TXLNB, UCP3, UNC45B, USP13, VGLL2, WI2-1896O14.1, XIRP1, XIRP2, YBX3, YIPF7, ZBTB47

Set: Myoglobinuria recurrent
